Organism: Homo sapiens
Source: miEAA, miRBase Seed family mature

microRNAs (1):
- hsa-miR-6761-5p

microRNA set: CUGAGAG
